# malate dehydrogenase activity

Organism: Aspergillus nidulans FGSC A4
Source: Gene Ontology annotations
Aspect: molecular function
Evidence codes: IEA electronic annotation

Catalysis of the reversible conversion of pyruvate or oxaloacetate to malate.

Genes annotated directly (1):
- ANIA_06717 (malate dehydrogenase mdhA): enables, IEA

Further genes annotated to more specific terms (5):
- ANIA_04822 (putative tartrate dehydrogenase)
- ANIA_05031 (malate dehydrogenase mdhB)
- ANIA_06168 (malate dehydrogenase (oxaloacetate-decarboxylating) maeA)
- ANIA_06499 (malate dehydrogenase mdhC)
- ANIA_06933 (malate dehydrogenase (oxaloacetate-decarboxylating) maeB)

Identifier: GO:0016615
Parent terms: is a oxidoreductase activity, acting on CH-OH group of donors
Child terms with annotated genes: malic enzyme activity (2); L-malate dehydrogenase (NAD+) activity (3); D-malate dehydrogenase (decarboxylating) (NAD+) activity (1)
